Macrovipera lebetina obtusa: curated Gene Ontology annotations
Source: UniProt-GOA
Evidence codes: EXP inferred from experiment

extracellular region (cellular component, GO:0005576)
- P0C6A9 (Disintegrin VLO5A): located in, EXP PMID:12667142
